Organism: Homo sapiens
Source: Enrichr library BioPlex 2017
Set type: proteins that physically interact with the named protein or belong to its complex
Resource: http://bioplex.hms.harvard.edu/

Genes (12):
- CAMK2D (calcium/calmodulin dependent protein kinase II delta)
- EPB41L2 (erythrocyte membrane protein band 4.1 like 2)
- MDK (midkine)
- WDR5 (WD repeat domain 5)
- EPB41L5 (erythrocyte membrane protein band 4.1 like 5)
- HCFC2 (host cell factor C2)
- EDA (ectodysplasin A)
- PRMT2 (protein arginine methyltransferase 2)
- RSBN1 (round spermatid basic protein 1)
- NUP50 (nucleoporin 50)
- PES1 (pescadillo ribosomal biogenesis factor 1)
- CXXC1 (CXXC finger protein 1)

Set: SETD1A
